Organism: Homo sapiens
Source: ChEA3 tissue library, cervix
Content: genes co-expressed with the factor in samples of this tissue

Co-expressed genes (300):
UBXN2A, RAB21, SENP7, PPM1K, ZNF470, ZNF141, INIP, PDCD6IPP2, RASSF6, ZNF766, STX12, ZNF583, LYRM2, ARID4A, SEC22A, STX7, FAR2, CEP85L, FAM177A1, ZNF790, HYLS1, ZNF486, ZNF91, ZNF969P, SLC60A1,
ZNF528, ANXA4, PARP11, IFT57, PTPN2, BNIP3P37, CEP15, ZNF568, FBXL5, ZNF654, ZNF793, ZNF257, LYPD5, TMEM17, PLA2G7, LGALS8, ZNF724, MR1, AFF3, TCF23, ZNF737, ZNF829, VPS4B, LACC1, STK17B,
TMEM106A, SCLT1, STAM2, TRIM22, ZNF716, UPB1, XKR9, NRG1, SIRPB2, ZNF846, DMC1, GLIPR2, ZFP30, PTAFR, NBN, FBXO27, RP11-483K5.2, ABRACL, ZNF677, PPIL4, IRAK4, AC092155.1, LIMS1, XRN2, SMIM3,
AL360294.1, SGTB, CCL16, XRCC4, DSE, ZNF713, DENND10, MYO1F, MB21D2, PTGIS, CA2, SIGLEC10, RPL34P18, CCDC149, IFNAR1, RBM7, MORC3, CSTA, LRRC69, CYP1A2, TMEM119, TSPAN5, RSPH3, EXOC1, ARHGEF26,
ZNF595, MRPS33, PID1, AKT3, CD200, ZNF100, SNRPB2, CD84, SERPINA1, COMMD10, ARLN, TMEM130, ZNF662, RCSD1, LILRA1, SAG, GNG10, CEP112, CIART, WDR17, TAF3, ZNF90, PAK1, SLC30A2, SIRPA,
CPPED1, CAPZA2, MAP3K7CL, POPDC1, LY6G5C, C8orf34, PSTPIP1, AC009967.3, ATP6V0D2, TBXAS1, METTL14, RP11-58E21.1, MKNK1, PHAX, ZNF430, SNAP29, RP11-466F5.3, SKAP2, AC111200.2, ZNF43, NPHP1, ST18, ATP5F1EP2, TMEM266, CTD-2192J16.15,
KCNG4, PKNOX1, LRRC57, SMIM14, KCNJ15, DECR1, SNX16, TMEM213, GBP3, LAMP2, HSP90AB7P, ZNF277, NMUR1, SLC13A3, SGK3, RP11-586D19.1, GBP2, RPL34P26, CHURC1, CLDND1, NKG7, DNAJC18, RP11-229P13.2, AL353898.1, TPMT,
CTD-2521M24.4, QTMAN, ECHDC1, CFAP251, AC024592.12, XIAP, LILRB1, DUSP6, VSNL1, TNIP3, RHBDL2, SORL1, LACTB, ARSK, DDX25, HDAC9, PAK3, SLC30A4, ARL13B, NMNAT1, MANSC1, DLEC1, SPN, DNAH10OS, TCEAL3,
CYB5A, ABRAXAS1, YPEL5, IAH1, TOR1AIP1, NPC2, NMI, ZC3H12D, RP2, ZNF567, VASH2, TLE4, COX16, CHST5, PPP2R3C, JKAMP, ZNF826P, FGD4, HNF1A, USHBP1, WTAP, ZC3H13, CFAP97D1, FCN1, RALA,
RAB36, ATAD3C, SENP2, MS4A4A, GTF2IRD2, SDHD, ELOVL7, ATP1A4, RNFT1, AC005480.1, ZNF527, SEC62, LILRB2, ATP6V1D, LILRA3, PCYT1B, HSD17B11, SLC11A1, CD209, CALCOCO2, SOX6, FABP5, KLHL7, ZNF461, ZNF28,
NRBF2, ARHGEF6, CEP162, CCDC186, AC093142.2, AC073055.2, MGAT4A, RP11-113I24.1, ARHGAP25, IPO5P1, TRIP4, HECA, ZNF835, ANKRD30B, LMBRD1, CMTM6, AC012454.4, SLC25A34, RPL7P44, SNAPC1, TTLL7, RP11-612J15.3, RP11-332O19.2, RUBCN, PRSS40A,
TRIM13, OPTN, PIK3AP1, CFAP300, PAG1, ZNF615, RP11-73B8.1, CWC22, ZEB2, SNX6, TMSB15B, ZNF876P, IL7R, STAT4, CDKAL1, FEZ1, PPP2R3A, ELF1, GRK4, VSIG1, NIPSNAP3A, AMD1P4, IL1RN, CTSH, GCA

Transcription factor: ZNF329 (zinc finger protein 329)
